DisGeNET Gene-Disease Associations
Organism: Homo sapiens
Source: Harmonizome
Gene-disease associations sourced from curated repositories, GWAS catalogues, animal models and the scientific literature

## Adenosine Deaminase 2 Deficiency
Genes: ACTA2, IL17RA

## Dilated Left Ventricle
Genes: FXR1, GABPA, NFE2L2

## Stereotypical Body Rocking
Genes: AFF2, CDKL5, KIF15

## Heart Valve Prolapse
Genes: GALNT1, HTR2B, TNF

## Moderately Differentiated Hepatocellular Carcinoma
Genes: PCNA

## Colloid Goiter
Genes: CD68, CLDN1, CLDN7, IL17A, IL1B, IL23A

## Congenital Insufficiency Of Pulmonary Valve
Genes: PTPN11

## Hypertrophic Obesity
Genes: ADIG, BMP4, DKK1, GREM1, ZNF423

## Neonatal Hyperglycemia
Genes: COQ9, CXCL10

## Colonic Dysfunction
Genes: CCL11, CCR3, TLR4

## Bile Acid Malabsorption, Primary
Genes: SLC10A2

## Wegener-Like Granulomatosis
Genes: TAP2

## Melanotic Malignant Nerve Sheath Tumor
Genes: SMUG1

## Thyroid Adenoma, Hyperfunctioning
Genes: TSHR

## Infective Dermatitis
Genes: ATF7IP, HLA-DRB1, THBS1

## Genital Vulvovaginal Candidiasis
Genes: LTF

## Rod Dystrophy
Genes: PRPH2, TST

## Streptococcal Sepsis
Genes: TLR2, TLR9, TREM1

## Chronic Plaque-Like Oral Candidiasis
Genes: ABCB6

## Acquired Deformity Of Finger
Genes: GDF5, HPGD, IKBKG, PIEZO2, SOST

## Breast Microglandular Adenosis
Genes: BRCA1

## Posterior Leukoencephalopathy
Genes: TGFB1

## Bradycardia-Tachycardia Syndrome
Genes: HCN4, SCN5A

## Pectoral Muscle Hypoplasia/Aplasia
Genes: ALX1, ALX3

## Narcolepsy Without Cataplexy
Genes: HCRT, HLA-DQB1, REM1

## Macular Fibrosis
Genes: ADM

## Direct Extension
Genes: SOD1, TP53

## Acrocapitofemoral Dysplasia
OMIM mapping confirmed by DO. [SN]. (Human Disease Ontology, DOID_0050604)
Genes: IHH

## Hypermobility Syndrome
Genes: COL1A1, NRK, TNXB

## Tapering Pointed Ends Of Distal Finger Phalanges
A reduction in diameter of the distal phalanx of finger towards the distal end such that the tip of the phalanx comes to a point (this feature can be observed on radiograms). (Human Phenotype Ontology, HP_0006224)
Genes: CTSC, LMNA, TRPS1, ZMPSTE24

